NFE2L2 (NFE2 like bZIP transcription factor 2)
Homo sapiens, ChEA3 tissue library, urinary

Content: genes co-expressed with the factor in samples of this tissue

Co-expressed genes (300):
EFCAB14, KLF3, YPEL5, LGALS8, SYPL1, TANK, IRF2, RAB6A, FAM110C, CLIP4, CTBS, TXNIP, MFSD6, MBP, ELF1, ABLIM1, TMBIM1, CD58, STAM2, SERINC3, PIK3R1, CCNG2, FOSL2, CAST, ARL8B,
PHF11, CASP4, WASL, MPZL2, CD46, ARHGEF35, LRRFIP1, ACVR1, SOS2, GSAP, CHMP3, PPP4R3B, SOWAHC, STAT6, CREG1, PDLIM5, CFH, CHP1, TLR5, AFF1, EFR3A, TCAIM, CTAGE4, MOB3C, NMRK1,
AFTPH, NIPAL2, RAB10, LEPROT, EPS8, CTSO, CTNND1, SLAIN2, RBL2, SH3YL1, CRYBG1, IL1R1, CCDC186, KLF5, MAOA, DAPP1, CNGA1, RNF13, PNPLA8, TRAK2, TMEM9B, BCL6, CNTN3, GBP3, ITSN2,
RAB27B, INPP1, DYNLT3, ATP11B, ARAP2, SH3GLB1, IRF6, AHNAK, S100A11, WSB2, IL18, CLIC2, RIT1, FAAH2, TMEM165, EXOC1, TMEM87B, CDC50B, MAPK10, ENDOD1, GOLGB1, SCARB2, DNAJC3, RNF149, LITAF,
MAML2, GBP2, TAX1BP1, CAMK2N1, GLTP, PERP, ASAH1, THRB, BMPR2, SP100, RASSF6, STOM, PIK3IP1, USP53, TMEM167B, DENND1B, NCOA1, SGPP2, TRIM38, CEACAM1, DSTN, PIK3CB, ATP10D, RAPH1, ELL2,
PRRG4, RBM47, TUT7, PLA2R1, CNST, TGOLN2, RIPK3, MARF1, DAZAP2, RAB5B, PATJ, SEL1L, TMEM127, KIAA1217, ARHGEF3, ITGB6, COBLL1, TMEM87A, SDC1, N4BP1, LY75, REEP3, RAB22A, SECISBP2L, SNX1,
MFSD1, MPP7, RAB25, PLBD1, AHR, TET2, PPL, MAST4, C1orf116, CBLB, ABI1, PCMTD1, ABHD5, RNASEL, MYD88, HNMT, INSIG2, LAD1, ADGRF4, IFNGR1, NCOA7, TOR1AIP1, SNX33, SEC24B, SH3BGRL,
GCOM1, ARID5B, LAMTOR3, NCOA3, GOLGA4, MR1, EDEM1, ELK4, HBP1, RP11-488L18.4, BLZF1, HGSNAT, VPS37A, VAV3, ARL6IP5, CYB5R1, MOB1B, CWH43, RCOR3, SMIM14, PLEKHF2, ANKRD22, TGFBR2, TMOD3, VPS36,
IRAG2, CARD6, ATOSA, SLC8B1, RNF11, PTH2R, CCNI, IL20RA, LPAR6, SLC30A1, ERMP1, CDS1, MTSS1, CTAGE8, MANBA, UBXN10, GNA15, ZFP3, NEK7, S100A14, FXYD3, SLFN5, PLPP1, CHMP4C, CCSER2,
MAP3K8, AGR2, RIOK3, NAMPT, UBE2H, ETV6, MYL12B, LYPD6B, ALS2CL, MAP4K3, PRKACB, DNAJC15, PPTC7, RBMS1, GM2A, BLCAP, REEP5, MAP3K2, SUSD6, FYCO1, DENND2D, HERC3, FAM13A, STN1, CTAGE15,
SCP2, GALNT3, TCP11L2, MTUS1, PRDM2, UBXN4, LNX1, AC093162.5, PDE8A, NT5C2, CDH1, BICRAL, NCKAP1, NUDT16L2P, ENTPD3, FNDC3B, MAP3K5, SLK, MMAA, RHOQ, RNF141, IL4R, MBNL2, PPCS, LNPEP,
EGFR, PIK3CA, EPS15, PLSCR1, SACK1B, UBL3, GRAMD1C, HLA-E, TP63, VMP1, TMEM131, SDCBP2, CROT, GAREM1, STAT3, TRIM4, THBD, ABHD2, MGST1, CLOCK, RP11-511H9.3, TRIM2, ARPC2, ZBTB4, ZBTB38
